Organism: Gallus gallus
Source: Gene Ontology annotations
Aspect: biological process
Evidence codes: IDA direct assay

Genes annotated directly (1):
- NR3C1 (nuclear receptor subfamily 3 group C member 1): involved in, IDA (occurs in pituitary gland cell) PMID:15070856

GO term: cellular response to aldosterone
Any process that results in a change in state or activity of a cell (in terms of movement, secretion, enzyme production, gene expression, etc.) as a result of an aldosterone stimulus.
Identifier: GO:1904045
Parent terms: is a cellular response to mineralocorticoid stimulus; is a cellular response to alcohol; is a cellular response to aldehyde; is a cellular response to ketone; is a response to aldosterone
